autosomal recessive limb-girdle muscular dystrophy type 2F
Mus musculus, Rat Genome Database disease ontology annotations

An autosomal recessive limb-girdle muscular dystrophy that has material basis in mutation in the sarcoglycan-delta gene (SGCD).

Identifier: DOID:0110280
Synonyms: autosomal recessive limb-girdle muscular dystrophy 6; DELTA-SARCOGLYCANOPATHY; LGMD2F; LGMDR6; limb-girdle muscular dystrophy 2F; limb-girdle muscular dystrophy due to delta-sarcoglycan deficiency
Parent terms: is a autosomal recessive limb-girdle muscular dystrophy
Evidence codes: IAGP association of genotype and phenotype; ISO sequence orthology

Genes annotated directly (1):
- Sgcd (sarcoglycan, delta (dystrophin-associated glycoprotein)): IAGP from MouseDO; ISO from OMIM; ISO from ClinVar PMID:10735275; 1 more
